negative regulation of b cell activation
Homo sapiens, Harmonizome dataset GO Biological Process Annotations 2015

Any process that stops, prevents, or reduces the frequency, rate or extent of B cell activation. (Gene Ontology, GO_0050869)

Link: http://amigo.geneontology.org/amigo/term/GO:0050869
Set type: biological process

Genes (30):
TBC1D10C, BTLA, FOXJ1, ID2, TNFAIP3, NDFIP1, CASP3, PRDM1, BANK1, PAWR, TNFRSF21, INHBA, BCL6, IL10, FLT3, SAMSN1, SLA2, RC3H1, SFRP1, TNFRSF13B, MNDA, HMGB3, FOXP3, FAS, ATM,
LYN, CTLA4, INHA, CD300A, THOC1
